PMC11055549__F3
Homo sapiens, Harmonizome dataset PFOCR Pathway Figure Associations 2024

Construction of the prognostic target-ingredient network (Pathway Figure Optical Character Recognition, )

Study: PMC11055549
Link: https://pfocr.wikipathways.org/figures/PMC11055549__F3.html
Set type: pathway
Association: protein-pathway associations extracted from figures in published literature
Measurement: association by literature curation

Genes (21):
ATP1A1, AURKA, AURKB, CA9, CCNA2, CCNB1, CCNB2, CCNE2, CDC25A, CDK1, CDK4, G6PD, GNA12, KIF11, PLK1, PNP, PPP1CC, PRKDC, TK1, TKT, TTK
